Gene set: GOBP_DNA_SYNTHESIS_INVOLVED_IN_DNA_REPLICATION
Species: Mus musculus
Database: MSigDB 2026.2.Mm, GO biological process
Description: DNA synthesis involved in DNA replication
Exact source: GO:0090592

Members (26):
- Polk (polymerase (DNA directed), kappa)
- Polh (polymerase (DNA directed), eta (RAD 30 related))
- Faap20 (Fanconi anemia core complex associated protein 20)
- Primpol (primase and polymerase (DNA-directed))
- Poldip2 (polymerase (DNA-directed), delta interacting protein 2)
- Cdk2 (cyclin dependent kinase 2)
- Rev3l (REV3 like, DNA directed polymerase zeta catalytic subunit)
- Pcna (proliferating cell nuclear antigen)
- Pold3 (polymerase (DNA-directed), delta 3, accessory subunit)
- Cdk1 (cyclin dependent kinase 1)
- Pole2 (polymerase (DNA directed), epsilon 2 (p59 subunit))
- Mad2l2 (MAD2 mitotic arrest deficient-like 2)
- Poln (DNA polymerase N)
- Poli (polymerase (DNA directed), iota)
- Rev1 (REV1, DNA directed polymerase)
- Pold2 (polymerase (DNA directed), delta 2, regulatory subunit)
- Polq (polymerase (DNA directed), theta)
- Dtl (denticleless E3 ubiquitin protein ligase)
- Zbtb1 (zinc finger and BTB domain containing 1)
- Tk1 (thymidine kinase 1)
- Vcp (valosin containing protein)
- Pold1 (polymerase (DNA directed), delta 1, catalytic subunit)
- Pclaf (PCNA clamp associated factor)
- Fzr1 (fizzy and cell division cycle 20 related 1)
- Parp10 (poly (ADP-ribose) polymerase family, member 10)
- Sprtn (SprT-like N-terminal domain)
